Organism: Drosophila melanogaster
Source: Gene Ontology annotations
Aspect: biological process
Evidence codes: IGI genetic interaction; IMP mutant phenotype

Genes annotated directly (7):
- bmm (brummer): involved in, IMP PMID:16054079; IMP PMID:17136098; IMP PMID:33889813
- CG32547 (uncharacterized protein): acts upstream of positive effect, IMP PMID:41385596
- Hsl (Hormone-sensitive lipase): involved in, IMP PMID:22505614
- Ire1 (Inositol-requiring enzyme-1): involved in, IMP PMID:34381963
- Lsd-1 (Lipid storage droplet-1): involved in, IMP PMID:22505614
- Tk (Tachykinin): acts upstream of positive effect, IMP PMID:41385596
- Xbp1 (X box binding protein-1): involved in, IGI with Ire1 PMID:34381963

GO term: triglyceride mobilization
The release of triglycerides, any triester of glycerol, from storage within cells or tissues, making them available for metabolism.
Identifier: GO:0006642
Synonyms: triacylglycerol mobilization
Parent terms: is a triglyceride metabolic process
